Organism: Rattus norvegicus
Source: Gene Ontology annotations
Aspect: biological process
Evidence codes: IBA biological aspect of ancestor; IEA electronic annotation; IMP mutant phenotype; ISO sequence orthology; ISS sequence or structural similarity

Genes annotated directly (9):
- Apold1 (apolipoprotein L domain containing 1): involved in, ISS; ISO
- Cldn3 (claudin 3): involved in, IEA; ISO
- F11r (F11 receptor): involved in, IBA; ISO
- Lbp (lipopolysaccharide binding protein): involved in, IMP PMID:17446308
- Mir874 (microRNA 874): acts upstream of or within, ISO
- Mtor (mechanistic target of rapamycin kinase): acts upstream of or within, ISO
- Pdcd6ip (programmed cell death 6 interacting protein): involved in, ISS; IEA; ISO
- Tjp2 (tight junction protein 2): involved in, ISO
- Tmigd1 (transmembrane and immunoglobulin domain containing 1): involved in, IEA; ISO

Further genes annotated to more specific terms (80):
Acaa2 Alkbh7 Atf2 Atp5if1 Bad Bak1 Bax Bcl2 Bcl2l1 Bcl2l11 Bcl2l2 Bid Bloc1s2 Bnip3 Bnip3l Bok Camk2a Ckmt1 Cldnd1 Cnp Defa5 Dynlt1 Erbb2 Erbb3 Eya2
Fxn Gclc Gimap5 Gsk3a Gsk3b Heg1 Hip1r Hk2 Hspa1a Hspa1b Hspa8 Ier3 Jam3 Laptm4a Laptm4b Laptm5 Lrrk2 Mir106a Mir142 Mir146a Mir17 Mir29a Mir29b-3 Mir29b1 Mir29b2
Mpv17l Mtch2 Mul1 Mylk3 Naif1 Nol3 Nrg1 Pmaip1 Ppif Ppm1k Rasip1 Rhot1 Rhot2 Rnf135 Siva1 Slc25a31 Slc25a4 Slc25a5 Slc25a5l1 Slc35f6 Slc9a1 Spg7 Stat3 Stpg1 Them4
Tmem102 Tmem14a Tp53 Vdac2 Zfp13

GO term: regulation of membrane permeability
Any process that modulates the frequency, rate or extent of the passage or uptake of molecules by a membrane.
Identifier: GO:0090559
Parent terms: is a regulation of biological quality
Child terms with annotated genes: regulation of mitochondrial membrane permeability (65); regulation of lysosomal membrane permeability (4); negative regulation of membrane permeability (25); positive regulation of membrane permeability (39)
